Organism: Mus musculus
Source: DIANA-TarBase v9

Targets supported by HITS-CLIP (3):
Akirin2, Ddx6, Rsl1d1

microRNA: mmu-miR-3087-3p
